Organism: Escherichia coli K-12
Source: Gene Ontology annotations
Aspect: biological process
Evidence codes: IGI genetic interaction

Genes annotated directly (2):
- acrB (multidrug efflux pump RND permease AcrB): involved in, IGI with EcoCyc:EG11703 PMID:7651136
- acrA (multidrug efflux pump membrane fusion lipoprotein AcrA): acts upstream of or within, IGI with EcoCyc:EG11704 PMID:7651136

GO term: alkane transport
The directed movement of alkanes into, out of or within a cell, or between cells, by means of some agent such as a transporter or pore. Alkanes are saturated aliphatic hydrocarbon compounds.
Identifier: GO:0015895
Parent terms: is a transport
